SLC17A5 (Homo sapiens): relations recorded in curated interaction databases

SLC17A5 interacts with APP (BioGRID) [PMID 21832049]; DDX39A (BioGRID) [PMID 32393512]; HNF4A (BIND) [PMID 14988562]; LGALS3 (BioGRID) [PMID 26186194]; LGALS8 (IntAct/BioGRID) [PMID 26186194, 28514442, 33961781]; LGALS9 (BioGRID) [PMID 33961781]; TMEM258 (BioGRID) [PMID 33961781]; TNIP2 (BioGRID) [PMID 27609421].